Gene list: Simple syndactyly of toes, first web space
Species: Homo sapiens
Database: Enrichr library DisGeNET
Set type: genes associated with a disease
Resource: https://www.disgenet.org

Genes (36):
TRIO, MEIS2, TBX15, CERT1, NIPBL, RBPJ, HOXD13, TXNL4A, TP63, DDX11, ARCN1, BMP2, PIGY, BCOR, SHANK3, SMAD4, KCTD1, CLCF1, SALL1, SOX5, CDC45, FGFR2, MCTP2, DHCR7, BHLHA9,
NOG, NECTIN4, SLC12A6, GNE, FGFR1, EBP, BMPR1B, GDF5, NEDD4L, CEP55, LMBR1
